Disease: Hereditary hemochromatosis
Species: Homo sapiens
Database: DisGeNET, all sources
UMLS: C0392514
Class: Disease or Syndrome

Score 0.3 or more (12):
HFE, TFR2, HJV, SLC11A2, SLC40A1, HAMP, TNF, BMP6, CP, HP, BMP2, AKR1D1

Score 0.1 to 0.3 (6):
- TF (transferrin)
- GLI1 (GLI family zinc finger 1)
- GLI2 (GLI family zinc finger 2)
- HLA-A (major histocompatibility complex, class I, A)
- PTCH1 (patched 1)
- TFRC (transferrin receptor)

Score below 0.1, mostly text-mined (236):
HLA-H DMRT1 CHMP2B SMO EPO GLI3 PIK3CA PIK3CB PIK3CD PIK3CG SHH TMPRSS6 CTNNB1 HLA-B ABCG2 RAB23 CYBRD1 ACO1 ALAS2 B2M BCL2 DKC1 FXN MTOR HIF1A
SMAD6 SMAD7 ABCB1 SERPINA1 SAG CCL2 SOX2 TGFB1 UROD FZD4 LPAR3 LGR6 HHIP MRGPRX3 MRGPRX4 CIMAP3 EVC2 GPR151 DOCK11 OXER1 GPRC6A MRGPRX1 VN1R17P GPR166P MIR324
ABL1 ADRA1A ADRA2B GRK2 AKT1 AKR1B1 APC APOE AR ARF6 ARL3 STS ATP7B BMP4 BRS3 CALCA CALR RUNX1 CCNB1 CD14 CD27 CD28 CD59 CDKN2A CHRM2
DECR1 E2F1 EDNRA EDNRB EGF EIF4EBP1 EZH2 PTK2B FDXR FGF3 FGF5 FGF10 FGFR3 GPC5 FOXF1 FOXC2 FOXE1 FOXM1 FTL FUT1 GABPA GATA4 GATA6 GDF9 GPC3
GNRH1 GPC1 GPR42 GRB7 HGF HLA-C HLA-F AGFG1 ICAM1 IFIT3 IGFBP6 IL1B IL11RA IREB2 ITGB1 LCK LEP LGALS3 MCL1 MDM4 MEF2C RAB8A MMP7 MPO ABCC1
MSH3 MYBPH MYH7 MYL3 NDP NEO1 NF1 NFE2L2 NMBR NODAL NPPB NTRK2 PARN PCNA PLK1 PON1 POU5F1 PRKCI MAPK3 PTH S100A9 SCN1A CCL8 SELE SELL
SOD1 SOX9 SSTR4 SULT1E1 TBX5 TCF4 TERT TGFB2 TLR4 TNFRSF1A TP53 TPO TRH UBE2D1 VCAM1 VEGFA VEGFC WNT2 ZIC2 ZKSCAN8 ARHGEF5 TUSC3 NR4A3 PTCH2 SOCS1
RAB11A NRP1 KAT2B SQSTM1 USP14 MTA1 DYRK1B PCSK7 LPAR2 HDAC9 KIAA0586 MTSS1 HEPH TUBA1B NDRG1 CXCR6 STIP1 CD160 RASSF1 CRTC1 ZNF521 HERC4 INTU HPGDS HILPDA
NOP53 SUFU FGFRL1 UGT1A1 NSUN2 MED9 STAB2 WDR11 ACKR3 CPLANE2 PANK2 PNPLA3 SESN2 RAB34 ARL6 L3MBTL3 DYNC2I2 C1QTNF6 TWIST2 KCTD11 ARL13B OR10A4 P2RY8 PTCHD3 KIF7
MIR141 MIR193A MIR26B MIR30A MIR431 MIR202 MIR193B POU5F1P3 POU5F1P4 CD24 H3P7
